# cell leading edge

Organism: Arabidopsis thaliana
Source: Gene Ontology annotations
Aspect: cellular component
Evidence codes: IBA biological aspect of ancestor; IDA direct assay

The area of a motile cell closest to the direction of movement.

Genes annotated directly (2):
- AT1G25570 (Di-glucose binding protein with Leucine-rich repeat domain-containing protein): is active in, IBA | located in, IDA PMID:38454063
- RLP4 (receptor like protein 4): is active in, IBA | located in, IDA PMID:38454063

Identifier: GO:0031252
Synonyms: front of cell; leading edge of cell
Parent terms: is a cellular anatomical structure
